# MP:0001447 abnormal nest building behavior

Organism: Mus musculus
Source: Enrichr library MGI Mammalian Phenotype 2017
Set type: genes associated with a phenotype

Genes (23):
Atp13a2, Camk2b, Cdkl5, Cntnap2, Crebbp, Dgcr8, Dvl1, Gabrd, Grin1, Gtf2ird1, Hnf4g, Lrrc7, Mecp2, Ndufs4, Npas3, Nrxn1, Pex5l, Ptprf, Shank2, Snap91, Tuba1a, Ube3a, Usp46
